Organism: Mus musculus
Source: miEAA, GO Annotations indirect mature

microRNAs (3):
- mmu-miR-30e-5p
- mmu-miR-370-3p
- mmu-miR-5046

microRNA set: icosanoid metabolic process (GO:0006690)
